NPR2 (Homo sapiens): relations recorded in MSigDB transcription factor motif sets

NPR2 has its expression controlled by ETS2; NR3C1; SP3; TAL1; TCF3; TCF4.